microRNA set: GO0031960 response to corticosteroid stimulus
Species: Homo sapiens
Database: miEAA, miRWalk GO mature

microRNAs (23):
hsa-miR-29c-3p, hsa-miR-133a-3p, hsa-miR-129-5p, hsa-miR-449a, hsa-miR-34c-5p, hsa-miR-23b-3p, hsa-miR-143-3p, hsa-miR-144-3p, hsa-miR-196a-5p, hsa-miR-181a-5p, hsa-miR-24-3p, hsa-miR-215-5p, hsa-miR-29b-3p, hsa-miR-27b-3p, hsa-miR-335-5p, hsa-miR-124-3p, hsa-miR-34a-5p, hsa-miR-192-5p, hsa-miR-34b-3p, hsa-miR-10b-5p, hsa-miR-218-5p, hsa-miR-30a-5p, hsa-miR-326
